Influenza M2 protein (Influ M)
Therapeutic Target Database, successful target

Gene: Influ M
Synonyms: Matrix protein M2; M2 proton channel; M
Class: Influenza viruses matrix protein
Function: Forms a proton-selective ion channel that is necessary for the efficient release of the viral genome during virus entry. After attaching to the cell surface, the virion enters the cell by endocytosis. Acidification of the endosome triggers M2 ion channel activity. The influx of protons into virion interior is believed to disrupt interactions between the viral ribonucleoprotein (RNP), matrix protein 1 (M1), and lipid bilayers, thereby freeing the viral genome from interaction with viral proteins and enabling RNA segments to migrate to the host cell nucleus, where influenza virus RNA transcription and replication occur. Also plays a role in viral proteins secretory pathway. Elevates the intravesicular pH of normally acidic compartments, such as trans-Golgi network, preventing newly formed hemagglutinin from premature switching to the fusion-active conformation.

Drugs by highest clinical status
Approved: Amantadine (inhibitor); Rimantadine (inhibitor)
Phase 2: TCN-032
Investigative: Spiro[piperidine-2,2-adamantane] (inhibitor); 2-(1-adamantyl) piperidine (inhibitor); Rimantadine isomer 2 (inhibitor); 2-(1-adamantyl) pyrrolidine (inhibitor); 3-(2-adamantyl) pyrrolidine (inhibitor); Spiro[pyrrolidine-2,2-adamantane] (inhibitor); 2-(1-adamantyl)-2-methyl-pyrrolidine (inhibitor); 2-(2-adamantyl) piperidine (inhibitor); Spiro[cyclopropane-1,2-adamantan]-2-amine (inhibitor); Rimantadine isomer 1 (inhibitor); B-Octylglucoside (inhibitor)
